Organism: Drosophila melanogaster
Source: FlyEnrichr library GO Biological Process GeneRIF
Set type: genes linked to the term through PubMed papers that mention both

Genes (14):
ana2 bam BigH1 chinmo cindr Dcr-2 fra jhamt Met nanos SAK shep shg ssx

Set: regulation of translation (GO:0006417)
